Set: SOX9-22984422-TESTIS-RAT
Species: Rattus norvegicus (genes given as human orthologs)
Database: Harmonizome dataset ChEA Transcription Factor Binding Site Profiles
Study: PMID:22984422
Set type: transcription factor binding site profile
Association: gene-transcription factor binding site profile associations from low-throughput or high-throughput transcription factor functional studies
Measurement: association by data aggregation

Genes (46):
AKAP4, ANKRD13A, ASMT, CFI, CLIC2, CRYL1, CYP39A1, DDC, DPF1, FKBPL, GIT2, HIGD2A, KAZALD1, LGALS9B, MARS1, MCM7, MED13, MRPL57, MXD3, NAXD, NCKAP1L, NOP16, NPFFR1, NPSR1, OSR1,
PASK, POU3F3, PPP1R7, PPP6C, PRELID1, RAB24, RAP1A, RAP2A, RBBP9, RBM22, RPL41, RPL7, RPS21, SAMD4B, SCN4A, SKA3, SLC45A2, TIMM8A, UBA52, XYLT2, ZNF655
